epsilon DNA polymerase complex
Caenorhabditis elegans, Gene Ontology annotations

A heterotetrameric DNA polymerase complex that catalyzes processive DNA synthesis in the absence of PCNA, but is further stimulated in the presence of PCNA. The complex contains a large catalytic subunit and three small subunits, and is best characterized in Saccharomyces, in which the subunits are named Pol2p, Dpb2p, Dpb3p, and Dpb4p. Some evidence suggests that DNA polymerase epsilon is the leading strand polymerase; it is also involved in nucleotide-excision repair and mismatch repair.

Identifier: GO:0008622
Synonyms: DNA polymerase epsilon complex
Parent terms: is a DNA polymerase complex; is a nuclear protein-containing complex; part of nuclear chromosome
Aspect: cellular component
Evidence codes: IBA biological aspect of ancestor; IEA electronic annotation

Genes annotated directly (4):
- pole-2 (putative DNA polymerase epsilon subunit 2): part of, IEA; IBA
- pole-3 (DNA polymerase epsilon subunit 3): part of, IBA
- pole-4 (Transcription factor CBF/NF-Y/archaeal histone domain-containing protein): part of, IBA
- pole-1 (DNA polymerase epsilon catalytic subunit): part of, IEA; IBA
